Disease: vitamin metabolic disorder
Species: Xenopus tropicalis
Database: Alliance of Genome Resources disease annotations
Description: An inherited metabolic disorder resulting from a deficiency in vitamin or vitamin cofactor transport or metabolism.
Identifier: DOID:0050718
Parent terms: is a inherited metabolic disorder
Child terms with annotated genes: cerebral folate receptor alpha deficiency (1); vitamin B12 deficiency (16); autoinflammatory syndrome with cytopenia, hyperzincemia, and hypercalprotectinemia (1); craniosynostosis-scoliosis syndrome (1); combined immunodeficiency and megaloblastic anemia with or without hyperhomocysteinemia (1); pyridoxamine 5'-phosphate oxidase deficiency (1); hereditary folate malabsorption (1); glutamate formiminotransferase deficiency (1)
Evidence codes: IEA electronic annotation

Associated genes (1):
- slc5a6 (solute carrier family 5 (sodium/multivitamin and iodide cotransporter), member 6): implicated via orthology, IEA based on CG10444 (Dme), SLC5A6 (Hsa)

Further genes annotated to more specific terms (23):
pnpo cd40lg tcn2 slc46a1 dhrs3 cbs pon2 mtr fut1 mmachc LOC100487812 folr1 mthfd1 pstpip1 LOC100497569 ftcd calr cfl1 fut2 prdx1 gpx3 cblif thap11
